ENPP7 (Homo sapiens): relations recorded in curated interaction databases

ENPP7 interacts with AGPAT1 (BioGRID) [PMID 33961781]; ARHGAP26 (BioGRID) [PMID 33961781]; BACH2 (IntAct/BioGRID) [PMID 32296183]; CD109 (IntAct/BioGRID) [PMID 28514442, 33961781]; EPDR1 (IntAct/BioGRID) [PMID 28514442, 33961781]; ERGIC2 (IntAct/BioGRID) [PMID 28514442, 33961781]; ERGIC3 (BioGRID) [PMID 33961781]; GOLGA2 (IntAct/BioGRID) [PMID 32296183]; IL17RA (BioGRID) [PMID 33961781]; KRTAP5-9 (IntAct/BioGRID) [PMID 32296183]; LRRC73 (IntAct/BioGRID) [PMID 32296183]; MKS1 (IntAct/BioGRID) [PMID 28514442]; MTUS2 (IntAct/BioGRID) [PMID 32296183]; NAAA (BioGRID) [PMID 33961781]; NAGA (BioGRID) [PMID 33961781]; NAGLU (BioGRID) [PMID 33961781]; NOMO1 (BioGRID) [PMID 33961781]; PDF (IntAct/BioGRID) [PMID 28514442]; PDIA4 (BioGRID) [PMID 33961781]; POGLUT2 (BioGRID) [PMID 33961781]; POGLUT3 (BioGRID) [PMID 33961781]; RHEB (IntAct/BioGRID) [PMID 28514442]; SLC25A15 (BioGRID) [PMID 33961781]; TTC17 (IntAct/BioGRID) [PMID 28514442]; TUBB1 (IntAct/BioGRID) [PMID 28514442, 33961781].
ENPP7 interacts with TUBB3 (IntAct/BioGRID) [PMID 28514442, 33961781]; TUBB8 (BioGRID) [PMID 33961781].